Set: PMC9279158-41588 2022 1100 MOESM3 ESM.xlsx-Supplementary Table 9-Budinska Lower Crypt-Like UP
Species: Homo sapiens
Database: Enrichr library Rummagene signatures
Study: PMC9279158
Set type: gene sets mined from supplementary tables of open-access papers
Resource: https://rummagene.com/

Labelled up (20):
- CDHR1 (cadherin related family member 1)
- CFAP263 (cilia and flagella associated protein 263)
- FARP1 (FERM, ARH/RhoGEF and pleckstrin domain protein 1)
- GPSM2 (G protein signaling modulator 2)
- GRM8 (glutamate metabotropic receptor 8)
- HNF4A (hepatocyte nuclear factor 4 alpha)
- IHH (Indian hedgehog signaling molecule)
- KCNK5 (potassium two pore domain channel subfamily K member 5)
- MYRIP (myosin VIIA and Rab interacting protein)
- PLAGL2 (PLAG1 like zinc finger 2)
- PRR15 (proline rich 15)
- QPRT (quinolinate phosphoribosyltransferase)
- RNF43 (ring finger protein 43)
- RPS6KA3 (ribosomal protein S6 kinase A3)
- RUBCNL (rubicon like autophagy enhancer)
- SLC5A6 (solute carrier family 5 member 6)
- TP53RK (TP53 regulating kinase)
- TSPAN6 (tetraspanin 6)
- VAV3 (vav guanine nucleotide exchange factor 3)
- YAE1 (YAE1 maturation factor of ABCE1)
